Organism: Macaca mulatta
Source: Gene Ontology annotations
Aspect: biological process
Evidence codes: IEA electronic annotation

Genes annotated directly: involved in, IEA (6):
- TNFSF11 (TNF superfamily member 11)
- PLAUR (plasminogen activator, urokinase receptor)
- PLPP3 (phospholipid phosphatase 3)
- JAK1 (Janus kinase 1)
- CTNNB1 (catenin beta 1)
- CCL5 (C-C motif chemokine ligand 5)

Further genes annotated to more specific terms (5):
EMILIN2, PDPN, MMRN1, CTSG, F11R

GO term: positive regulation of homotypic cell-cell adhesion
Any process that activates or increases the frequency, rate, or extent of homotypic cell-cell adhesion.
Identifier: GO:0034112
Parent terms: is a positive regulation of cell-cell adhesion; is a regulation of homotypic cell-cell adhesion
Regulates: positively regulates homotypic cell-cell adhesion
Child terms with annotated genes: positive regulation of platelet aggregation (5)
